Organism: Saccharomyces cerevisiae S288C
Source: Saccharomyces Genome Database phenotype annotations

Genes whose perturbation gives this phenotype (1):
- VPS34 (phosphatidylinositol 3-kinase VPS34): activation, classical genetics, robust 27% increase in PI3P levels PMID:33237833; activation, classical genetics, very large 60% increase in PI3P levels PMID:33237833; activation, classical genetics, sodium chloride (1.8M), PI3P levels remain elevated, while levels decline in wt cells during hyperosmotic shock PMID:33237833; 3 more

Phenotype: chemical compound accumulation: increased (phosphatidylinositol 3-phosphate)
Parent terms: is a chemical compound accumulation: increased
